Pheochromocytoma, Extra-Adrenal
Homo sapiens, DisGeNET, curated associations

UMLS: C1257877
Class: Neoplastic Process

Associated genes (16):
- SDHB (succinate dehydrogenase complex iron sulfur subunit B): score 0.45; CTD; 0 papers
- SDHD (succinate dehydrogenase complex subunit D): score 0.42; CTD; 0 papers
- RET (ret proto-oncogene): score 0.41; CTD; 1 papers
- VHL (von Hippel-Lindau tumor suppressor): score 0.41; CTD; 1 papers
- MAX (MYC associated transcriptional regulator X): score 0.40; CTD; 1 papers
- KIF1B (kinesin family member 1B): score 0.40; CTD; 0 papers
- TMEM127 (transmembrane protein 127): score 0.40; CTD; 1 papers
- CHGA (chromogranin A): score 0.30; CTD; 1 papers
- COMT (catechol-O-methyltransferase): score 0.30; CTD; 1 papers
- DBH (dopamine beta-hydroxylase): score 0.30; CTD; 1 papers
- DDC (dopa decarboxylase): score 0.30; CTD; 1 papers
- GDNF (glial cell derived neurotrophic factor): score 0.30; CTD; 1 papers
- MAOA (monoamine oxidase A): score 0.30; CTD; 1 papers
- MAOB (monoamine oxidase B): score 0.30; CTD; 1 papers
- NF1 (neurofibromin 1): score 0.30; CTD; 1 papers
- TH (tyrosine hydroxylase): score 0.30; CTD; 1 papers
